Organism: Homo sapiens
Source: ChEA3 tissue library, breast
Content: genes co-expressed with the factor in samples of this tissue

Co-expressed genes (300):
MYBBP1A, RP11-259G18.1, HCRTR1, LPAR2, CDRT15P1, RP11-123G9.1, COX11P1, CHCHD2P8, CRIPTOP7, LL0XNC01-116E7.1, UBA52P5, SLC47A1P1, LRRC14, RP11-468E2.6, GJD3, VGLL2, RP11-31H15.2, UBQLN4P1, ASCL5, OR9G9, DUX4L12, GEMIN2P1, TRMT112P7, EEF1DP8, RP5-879K22.1,
TBC1D3P6, RP11-64C12.9, POU5F1P2, DNAJC19P2, RP11-357G3.1, IPPKP1, RP11-261B23.1, HAND1, CSTP1, RFKP1, OR1L8, RP11-85L21.5, H2ACP1, ZFYVE9P2, RP11-453D16.1, RP11-359P18.8, ABT1P1, RP11-368M16.5, OR6C3, AP000350.7, AC092568.1, RP11-260A9.1, PIK3R5, AHCYP4, GS1-388B5.5,
DRC2, SRIP1, THAP7, SPATA3, KLHL18, OR13C6P, RP11-34H11.3, CDK2AP2P2, PAWRP1, SMARCD1, RP11-5P18.11, OR2W5, SNX18P27, RPS12P27, AZIN2, RP11-332G1.1, RP11-314A15.2, RP5-1025A1.2, OR7G1, DND1P1, AP000457.2, GGN, IGHVII-30-1, CEACAMP3, OR1M4P,
KRTAP23-1, IGLV3-30, CCKAR, NPFF, MARK2P14, OR10G3, RP11-59K5.1, RP11-467H10.1, MTND1P26, MTCO2P24, SAPCD2P2, BUB1B-PAK6, CTD-2509G16.1, RP11-793H13.10, FMO8P, IGLCOR22-2, TMEM247, TREHP1, RP4-657M3.2, H2AZP1, GS1-388B5.4, OR5M12P, Z84721.4, ITGB7, TNP1,
EEF1GP7, SPMIP10, SALL4P5, RP11-467D10.2, PCDHA2, IGHVII-31-1, RP11-326L9.2, MUL1, TRBVB, WI2-2334D6.1, OR2S1P, PRLHR, PDX1, RP11-73M18.11, RP11-340I6.4, ENTR1P2, RP11-438F14.10, RP11-876N24.1, RP11-218C23.1, OR2G6, RP11-812E19.5, RPS2P28, AC006499.3, RSPO3, OR2G2,
HIRAP1, SPHKAP, AC018641.7, RP11-379K17.2, OGFOD2, REG3A, PEX16, IFNWP2, RP1-31B8.1, MTCO1P51, NIPA2P5, SCMH1, HTR6, RP11-74M13.6, RP11-670N15.2, RPL7P43, CAPNS1P1, ANKRD54P1, KLK1, MYH7, SLC22A2, RP11-677O4.4, CROCCP1, CH17-248H7.3, CIMAP2,
RPL23AP68, ATP6V1G1P3, OR2W4P, TUBA3GP, RPL7AP65, ITLN2, MAF, SLC35E1P1, GLULP6, SLC6A21P, PCDHA12, CCR9, RP11-613F7.1, THAP4, ANHX, DUX4, FRMD1, SPATA31D2P, RP5-1119A7.11, AC104389.32, RP13-608F4.5, ZDHHC19, RP11-764I5.1, GUCY2F, OR8J3,
AL365181.1, DAZAP2P1, SLC45A1, RP3-407E4.4, PRDM12, RHBDL3, GORAB, RP11-3M1.3, CTF1, BCRP4, HMGN2P35, CTBP2P6, CAP1P2, SLC35G4, AC004069.1, KLHL22, SGCZ, RBM17P2, RP11-368M16.9, NIFKP9, VDAC2P3, TNIP2, PCDHA8, CHRNA6, IQCF5,
C5orf52, AMMECR1L, TCEA1P3, RPL21P132, SAPCD2P4, CCL3P1, POM121L14P, BTG1P1, TOB2, HSD17B1P1, MED26, ZNF740, MTND4P1, RP5-1121H13.1, RALGAPB, NUP210P2, GPS2P2, RP11-62J1.3, RPL35AP19, AC005014.5, IFT70A, NCBP2AS2, LL0YNC03-29C1.1, ADGRG5, CHCHD2P4,
RP11-22N12.2, MT1G, CTD-2192J16.20, RP11-1E11.2, RP11-629B11.4, OR4G1P, NMRK2, RP11-958J22.2, RP1-137F1.3, NDUFB4P10, RP1-172N19.4, MYNN, GPM6B, YWHABP2, RP1-28C20.1, AC078974.2, CDC34, THRAP3P1, KLRC4, RP11-1H8.1, PTH, LL0XNC01-221F2.2, GPR79P, ELFN1, LCE1E,
RP11-98H4.4, RP11-278C7.2, CITED2, NPM1P2, ATG12P2, RP11-700P18.1, RP11-62E14.2, MT1H, MAST4, RP11-252I14.2, RP11-85D18.1, LMAN2, RP11-93I21.2, AP001258.5, RP5-837I24.1, RP11-123N4.4, FAM90A20, RP11-96J15.1, CENPUP1, RPL34P31, RP11-385N17.3, GTF2B, RP11-536C10.12, KCNIP3, GRIN3A,
TRIM15, SMAD7, NKX1-2, AC097713.5, GPR132, NAGPA, RP11-471N19.1, STX1B, ZNF513, S1PR5, CTC-512J14.5, GMEB2, KATNBL1P1, YJU2, RCE1, JMJD7, DUSP2, RP11-12A20.7, FAM182B, MTCO2P33, KLRC4-KLRK1, MBLAC1, RP11-100G15.7, CTD-2583A14.9, FHIP1A

Transcription factor: ALX3 (ALX homeobox 3)
